GO Biological Process Annotations 2025
Organism: Homo sapiens
Source: Harmonizome
curated annotations of genes with biological processes

'de novo' UMP biosynthetic process: ACOD1
  The chemical reactions and pathways resulting in the formation of UMP, uridine monophosphate, starting with the synthesis of (S)-dihydroorotate from bicarbonate; UMP biosynthesis may either occur via reduction by quinone, NAD(+) or oxygen. (Gene Ontology, GO_0044205)
regulation of lymphocyte anergy: CLCF1, FOXP3, HLA-B
  Any process that modulates the frequency, rate, or extent of lymphocyte anergy. (Gene Ontology, GO_0002911)
protein K33-linked deubiquitination: OTUD6A, USP38, YOD1, ZRANB1
  A protein deubiquitination process in which a K33-linked ubiquitin chain, i.e. a polymer of ubiquitin formed by linkages between lysine residues at position 33 of the ubiquitin monomers, is removed from a protein. (Gene Ontology, GO_1990168)
glutamate receptor clustering: APOE, LLGL1, NLGN1, SHANK3
protoporphyrinogen IX metabolic process: CPOX, FECH
  The chemical reactions and pathways involving protoporphyrinogen IX, the specific substrate for the enzyme ferrochelatase, which catalyzes the insertion of iron to form protoheme. It is probably also the substrate for chlorophyll formation. (Gene Ontology, GO_0046501)
proximal tubule development: AQP11, PKD1
  The process whose specific outcome is the progression of the proximal tubule over time, from its formation to the mature structure. In mammals, the proximal tubule is a nephron tubule that connects Bowman's capsule to the descending thin limb of the loop of Henle. It has a brush border epithelial morphology. (Gene Ontology, GO_0072014)
cardiac muscle cell fate commitment: ACVR1, WNT3A, WT1
  The commitment of cells to specific cardiac muscle cell fates and their capacity to differentiate into cardiac muscle cells. Cardiac muscle cells are striated muscle cells that are responsible for heart contraction. (Gene Ontology, GO_0060923)
detection of peptidoglycan: NOD2
  The series of events in which a peptidoglycan stimulus is received by a cell and converted into a molecular signal. Peptidoglycan is a bacterial cell wall macromolecule. (Gene Ontology, GO_0032499)
negative regulation of heart looping: TBX2
  Any process that stops, prevents or reduces the frequency, rate or extent of heart looping. (Gene Ontology, GO_1901208)
ventricular cardiac muscle cell development: BMP10, HEY2, MEF2A, NKX2-5, NKX2-6, PROX1
  The process whose specific outcome is the progression of a ventricular cardiac muscle cell over time, from its formation to the mature state. Cardiac muscle cells are striated muscle cells that are responsible for heart contraction. The ventricle is the part of the heart that pumps blood out of the organ. (Gene Ontology, GO_0055015)
extracellular matrix constituent secretion: CREB3L1
  The controlled release of molecules that form the extracellular matrix, including carbohydrates and glycoproteins by a cell. (Gene Ontology, GO_0070278)
blood coagulation, common pathway: FGA, THBD
  A protein activation cascade that contributes to blood coagulation and consists of events leading from the formation of activated factor X to the formation of active thrombin, the cleavage of fibrinogen by thrombin, and the formation of cleaved fibrin into a stable multimeric, cross-linked complex. (Gene Ontology, GO_0072377)
regulation of nucleobase-containing compound transport: KHDRBS1, RIPK1
  Any process that modulates the frequency, rate or extent of the directed movement of nucleobases, nucleosides, nucleotides and nucleic acids, into, out of or within a cell, or between cells, by means of some agent such as a transporter or pore. (Gene Ontology, GO_0032239)
myoblast development: SDC1, SOX15
  The process whose specific outcome is the progression of the myoblast over time, from its formation to the mature structure. A myoblast is a mononucleate cell type that, by fusion with other myoblasts, gives rise to the myotubes that eventually develop into skeletal muscle fibers. (Gene Ontology, GO_0048627)
regulation of amino acid metabolic process: BHMT, HNF1A, LDLR, SLC7A7
ventricular cardiac muscle cell differentiation: BMP10, HEY2, MEF2C, NKX2-5, NKX2-6, NRG1
  The process in which a relatively unspecialized cell acquires specialized features of a ventricular cardiac muscle cell. Cardiac muscle cells are striated muscle cells that are responsible for heart contraction. The ventricle is the part of the heart that pumps blood out of the organ. (Gene Ontology, GO_0055012)
ventral midline determination: SMOX
  The regionalization process in which the area where the ventral midline will form is specified. (Gene Ontology, GO_0007371)
regulation of hepatocyte differentiation: MESP1
  Any process that modulates the frequency, rate or extent of hepatocyte differentiation. (Gene Ontology, GO_0070366)
purine-containing compound salvage: ADA, HPRT1, PGM2, PPY
  Any process that generates a purine-containing compound, any nucleobase, nucleoside, nucleotide or nucleic acid that contains a purine base, from derivatives of them without de novo synthesis. (Gene Ontology, GO_0043101)
meiotic spindle assembly checkpoint signaling: TTK
regulation of intracellular cholesterol transport: ABCA2, ARV1, NUS1, SYCP2, TMEM97
  Any process that modulates the frequency, rate or extent of the directed movement of cholesterol within cells. (Gene Ontology, GO_0032383)
polyol catabolic process: MIOX
  The chemical reactions and pathways resulting in the breakdown of a polyol, any alcohol containing three or more hydroxyl groups attached to saturated carbon atoms. (Gene Ontology, GO_0046174)
cytosolic ribosome assembly: C1QBP, DDX3X, EFL1, EIF6, SBDS
regulation of cAMP-mediated signaling: APLNR, NRXN1, OPRM1, TOR2A
  Any process which modulates the frequency, rate or extent of cAMP-mediated signaling, a series of molecular signals in which a cell uses cyclic AMP to convert an extracellular signal into a response. (Gene Ontology, GO_0043949)
detection of hypoxia: ENG, TGFB3
  The series of events in which a stimulus indicating lowered oxygen tension is received by a cell and converted into a molecular signal. Hypoxia, defined as a decline in O2 levels below normoxic levels of 20.8 - 20.95%, results in metabolic adaptation at both the cellular and organismal level. (Gene Ontology, GO_0070483)
negative regulation of protein neddylation: CDKN2A, COPS9, DCUN1D3, RPL11, RPL5
retinal cell apoptotic process: GDF6
  Any apoptotic process in a retinal cell. (Gene Ontology, GO_1990009)
isoleucyl-tRNA aminoacylation: IARS1, IARS2
  The process of coupling isoleucine to isoleucyl-tRNA, catalyzed by isoleucyl-tRNA synthetase. In tRNA aminoacylation, the amino acid is first activated by linkage to AMP and then transferred to either the 2'- or the 3'-hydroxyl group of the 3'-adenosine residue of the tRNA. (Gene Ontology, GO_0006428)
ornithine catabolic process: OTC
  The chemical reactions and pathways resulting in the breakdown of ornithine, an amino acid only rarely found in proteins, but which is important in living organisms as an intermediate in the reactions of the urea cycle and in arginine biosynthesis. (Gene Ontology, GO_0006593)
peptidyl-lysine desuccinylation: SIRT5
  The removal of a succinyl group (CO-CH2-CH2-CO) from a succinylated lysine residue in a peptide or protein. (Gene Ontology, GO_0036049)
